thin parietal bone
Mus musculus, Mouse Genome Informatics, Mammalian Phenotype annotations of single-gene genotypes

reduced thickness of the paired membranous bones located between the frontal and occipital bones that are large, curved and quadrilateral in outline, articulate with each other at the midline in the sagittal suture, and form most of the superior and lateral aspects of the cranium

Identifier: MP:0030281
Synonyms: decreased parietal bone thickness; reduced parietal bone thickness; thin parietal bones
Parent terms: is a small parietal bone; is a thin neurocranium

Genes whose perturbation gives this phenotype (7):
- Tnfrsf11b (tumor necrosis factor receptor superfamily, member 11b (osteoprotegerin)): Tnfrsf11b<tm1Wss>/Tnfrsf11b<tm1Wss> PMID:9573043
- Fgfr3 (fibroblast growth factor receptor 3): Fgfr3<tm1.1Aomw>/Fgfr3<+> PMID:19086028; Fgfr3<tm1.1Aomw>/Fgfr3<tm1.1Aomw> PMID:19086028
- Lrp5 (low density lipoprotein receptor-related protein 5): Lrp5<tm1Jsak>/Lrp5<tm1Jsak> PMID:12509515
- Mn1 (Mn1 proto-oncogene, transcriptional regulator): Mn1<tm1Ecz>/Mn1<tm1Ecz> PMID:15870292
- Alpl (alkaline phosphatase, liver/bone/kidney): Alpl<tm1Jlm>/Alpl<tm1Jlm> PMID:9056646
- Nell1 (NEL-like 1): Nell1<l7R6-6R>/Nell1<l7R6-6R> PMID:16537572
- Gja1 (gap junction protein, alpha 1): Gja1<tm1Kdr>/Gja1<tm1Kdr> PMID:11076975
